Organism: Mus musculus
Source: miEAA, miRWalk GO mature

microRNAs (2):
mmu-miR-375-3p, mmu-miR-466h-5p

microRNA set: GO0061180 mammary gland epithelium development
